Organism: Homo sapiens
Source: Enrichr library Rare Diseases GeneRIF Gene Lists
Set type: genes associated with a disease
Resource: https://www.ncbi.nlm.nih.gov/gene/about-generif

Genes (9):
ACY1, BMP1, COL1A1, DKK1, LRP4, MNX1, ROR2, VDR, VIM

Gene set: Syringomyelia
